Organism: Homo sapiens
Source: GenCC gene-disease validity submissions

Genes (1):
- IL17RD (interleukin 17 receptor D): limited (autosomal dominant, Labcorp Genetics (formerly Invitae)) PMID:23643382 PMID:27502037; limited (semidominant, PanelApp Australia) PMID:23643382 PMID:32389901

Disease: hypogonadotropic hypogonadism 18 with or without anosmia
Identifier: MONDO:0014103
